Organism: Homo sapiens
Source: DIANA-TarBase v9

Targets supported by HITS-CLIP (105):
- ABRAXAS2 (abraxas 2, BRISC complex subunit)
- AKAP6 (A-kinase anchoring protein 6)
- AKT3 (AKT serine/threonine kinase 3)
- AQR (aquarius intron-binding spliceosomal factor)
- ARHGEF7 (Rho guanine nucleotide exchange factor 7)
- ARID4B (AT-rich interaction domain 4B)
- BAZ1B (bromodomain adjacent to zinc finger domain 1B)
- BMP2K (BMP2 inducible kinase)
- BTBD3 (BTB domain containing 3)
- CALU (calumenin)
- CAPRIN1 (cell cycle associated protein 1)
- CDC73 (cell division cycle 73)
- CDS2 (CDP-diacylglycerol synthase 2)
- CEP57 (centrosomal protein 57)
- CHD3 (chromodomain helicase DNA binding protein 3)
- CLHC1 (clathrin heavy chain linker domain containing 1)
- CLINT1 (clathrin interactor 1)
- CNTNAP2 (contactin associated protein 2)
- COPRS (coordinator of PRMT5 and differentiation stimulator)
- CSMD1 (CUB and Sushi multiple domains 1)
- CTR9 (CTR9 component of Paf1/RNA polymerase II complex)
- DDX10 (DEAD-box helicase 10)
- DDX46 (DEAD-box helicase 46)
- DHX36 (DEAH-box helicase 36)
- DNA2 (DNA replication helicase/nuclease 2)
- EIF4G3 (eukaryotic translation initiation factor 4 gamma 3)
- ELP1 (elongator acetyltransferase complex subunit 1)
- ENSA (endosulfine alpha)
- ENSG00000288635
- ENSG00000288710
- ERBB3 (erb-b2 receptor tyrosine kinase 3)
- ERBB4 (erb-b2 receptor tyrosine kinase 4)
- FAM199X (family with sequence similarity 199, X-linked)
- FGD6 (FYVE, RhoGEF and PH domain containing 6)
- FHIP2A (FHF complex subunit HOOK interacting protein 2A)
- FNDC3A (fibronectin type III domain containing 3A)
- FSCN1 (fascin actin-bundling protein 1)
- GABRA4 (gamma-aminobutyric acid type A receptor subunit alpha4)
- GIGYF1 (GRB10 interacting GYF protein 1)
- GOLM2 (golgi membrane protein 2)
- GSTO2 (glutathione S-transferase omega 2)
- HECTD4 (HECT domain E3 ubiquitin protein ligase 4)
- HSPA12A (heat shock protein family A (Hsp70) member 12A)
- HSPA2 (heat shock protein family A (Hsp70) member 2)
- HSPA9 (heat shock protein family A (Hsp70) member 9)
- ILF3 (interleukin enhancer binding factor 3)
- ITGAV (integrin subunit alpha V)
- LAMTOR3 (late endosomal/lysosomal adaptor, MAPK and MTOR activator 3)
- LPGAT1 (lysophosphatidylglycerol acyltransferase 1)
- LRRC7 (leucine rich repeat containing 7)
- MAFK (MAF bZIP transcription factor K)
- MAN2A1 (mannosidase alpha class 2A member 1)
- MAPRE2 (microtubule associated protein RP/EB family member 2)
- MAPT (microtubule associated protein tau)
- MARCHF7 (membrane associated ring-CH-type finger 7)
- MCC (MCC regulator of Wnt signaling pathway)
- MEGF9 (multiple EGF like domains 9)
- MIGA1 (mitoguardin 1)
- MKNK2 (MAPK interacting serine/threonine kinase 2)
- MLLT3 (MLLT3 super elongation complex subunit)
- MORC3 (MORC family CW-type zinc finger 3)
- MTRR (5-methyltetrahydrofolate-homocysteine methyltransferase reductase)
- MYO1B (myosin IB)
- MYO6 (myosin VI)
- NDUFV1 (NADH:ubiquinone oxidoreductase core subunit V1)
- NELFE (negative elongation factor complex member E)
- NLK (nemo like kinase)
- OGA (O-GlcNAcase)
- PABPC4 (poly(A) binding protein cytoplasmic 4)
- PCLO (piccolo presynaptic cytomatrix protein)
- PRKAG1 (protein kinase AMP-activated non-catalytic subunit gamma 1)
- PRKG1 (protein kinase cGMP-dependent 1)
- PRP4K (pre-mRNA processing factor kinase PRP4K)
- PTBP3 (polypyrimidine tract binding protein 3)
- PTGFRN (prostaglandin F2 receptor inhibitor)
- PTPRC (protein tyrosine phosphatase receptor type C)
- PTPRT (protein tyrosine phosphatase receptor type T)
- PUS7L (pseudouridine synthase 7 like)
- RANBP6 (RAN binding protein 6)
- RETREG1 (reticulophagy regulator 1)
- RSRC2 (arginine and serine rich coiled-coil 2)
- SCN3A (sodium voltage-gated channel alpha subunit 3)
- SENP7 (SUMO specific peptidase 7)
- SERP1 (stress associated endoplasmic reticulum protein 1)
- SF3A1 (splicing factor 3a subunit 1)
- SGIP1 (SH3GL interacting endocytic adaptor 1)
- SGSM1 (small G protein signaling modulator 1)
- SLF2 (SMC5/6 complex localization factor 2)
- ST7 (suppression of tumorigenicity 7)
- STK35 (serine/threonine kinase 35)
- SUPT5H (SPT5 homolog, DSIF elongation factor subunit)
- SYNCRIP (synaptotagmin binding cytoplasmic RNA interacting protein)
- TAX1BP1 (Tax1 binding protein 1)
- TBR1 (T-box brain transcription factor 1)
- THUMPD1 (THUMP domain 1 NAT10 acetyltransferase adaptor)
- TNFAIP1 (TNF alpha induced protein 1)
- TTF1 (transcription termination factor 1)
- TXNDC15 (thioredoxin domain containing 15)
- UACA (uveal autoantigen with coiled-coil domains and ankyrin repeats)
- WDR47 (WD repeat domain 47)
- WWC2 (WW and C2 domain containing 2)
- ZBTB34 (zinc finger and BTB domain containing 34)
- ZMYM4 (zinc finger MYM-type containing 4)
- ZNF711 (ZFX family zinc finger ZNF711)
- ZYG11B (zyg-11 family member B, cell cycle regulator)

microRNA: hsa-miR-6885-3p
